Organism: Mus musculus
Source: Gene Ontology annotations
Aspect: molecular function
Evidence codes: IBA biological aspect of ancestor; IEA electronic annotation; IPI physical interaction; ISO sequence orthology

Genes annotated directly (7):
- Glul (glutamate-ammonia ligase): enables, ISO
- Bsn (bassoon): enables, ISO
- Dync1i1: enables, IPI with PR:P51807 (has input PR:P51807) PMID:11148215; IPI with Dynll1 (has input Dynll1) PMID:11148215; IBA
- Dync2i1: enables, IEA; IBA
- Pvr (poliovirus receptor): enables, IPI with PR:P51807 (occurs in neuroblast (sensu Vertebrata); has input PR:P51807) PMID:11751937
- Dync2i2: enables, IBA; IEA
- Hook3 (hook microtubule tethering protein 3): enables, IEA; ISO

Genes annotated directly: enables, IBA (5):
Dnai2, Dnai1, Dync1i2, Dnai3, Dnai4

GO term: dynein light chain binding
Binding to a light chain of the dynein complex.
Identifier: GO:0045503
Parent terms: is a protein binding
